Organism: Danio rerio
Source: Gene Ontology annotations
Aspect: biological process
Evidence codes: IBA biological aspect of ancestor

Genes annotated directly (1):
- pln1 (phospholamban 1): involved in, IBA

GO term: negative regulation of calcium ion import into sarcoplasmic reticulum
Any process that stops, prevents or reduces the frequency, rate or extent of calcium ion import into sarcoplasmic reticulum.
Identifier: GO:1902081
Synonyms: down regulation of calcium ion import into sarcoplasmic reticulum; down-regulation of calcium ion import into sarcoplasmic reticulum; downregulation of calcium ion import into sarcoplasmic reticulum
Parent terms: is a negative regulation of intracellular transport; is a negative regulation of calcium ion transport; is a regulation of calcium ion import into sarcoplasmic reticulum
Regulates: negatively regulates calcium ion import into sarcoplasmic reticulum
